positive regulation of Toll signaling pathway
Mus musculus, Gene Ontology annotations

Any process that activates or increases the frequency, rate or extent of the Tl signaling pathway.

Identifier: GO:0045752
Synonyms: positive regulation of Tl signaling pathway; positive regulation of Tl signalling pathway; up regulation of Toll signaling pathway; up-regulation of Toll signaling pathway; upregulation of Toll signaling pathway
Parent terms: is a regulation of Toll signaling pathway; is a positive regulation of signal transduction
Regulates: positively regulates Toll signaling pathway
Aspect: biological process
Evidence codes: ISO sequence orthology

Genes annotated directly (1):
- App (amyloid beta precursor protein): involved in, ISO
